# MSANTD4 (Myb/SANT DNA binding domain containing 4 with coiled-coils)

Organism: Homo sapiens
Source: ChEA3 tissue library, endocrine glands
Content: genes co-expressed with the factor in samples of this tissue

Co-expressed genes (300):
ENTR1, RP11-1012A1.4, SNW1, ANKRD13C, GALNT13, BLZF1, GSTA9P, TCP11L1, EVA1A, MRPL49, KRABD4, MGME1, WSB2, SLC25A38, NAA25, C17orf67, RP11-371E8.4, SMU1, CHML, MTCO3P13, ABTB2, AKR7L, CUL1, ERGIC2, UTP11,
CDKL3, RP11-453N18.1, TMEM223, RPL23AP48, CYP2B7P, COPS4, EEF1A1P4, NUTM2G, CALN1, AMER1, VENTXP4, MCUB, CRKL, UXT, RBP5, RAB3A, RP11-619A10.1, OSGIN1, ZNF710, RASSF1, RP11-705C15.2, MTFR1, LASP1, STX18, NUP54,
UGT3A1, HOXB8, NELL1, ENKUR, GXYLT1P2, RP11-815J4.5, XTBD1P1, AC073464.4, ENTR1P2, RP11-232D9.2, FBXW4P1, ORM2, TLCD4-RWDD3, IPPK, ACTG1P11, ACTG1P2, SERPINI2, GTPBP4, CSNK1A1L, CLXN, MAD1L1, SERTAD3, IMP4, NCOR1P1, RP11-12A2.1,
PLRG1, DCAF4L1, RP11-831H9.11, HIGD1AP1, GOLGA8G, CCL23, SYN3, ZNF552, RP11-23J18.1, RP11-420K14.6, RP11-296A18.5, EEF1GP8, SUCLA2, ZNF175, AKR1B1P1, RP11-597A11.3, SDHD, RPL23AP81, AC005019.2, DZIP1, FBL, UCHL1, ARMCX1, NIPA2, RP11-96L14.7,
RP4-635E18.9, XTBD1, AP002381.2, MAP1LC3B2, VPS37A, RGS13, NPHP1, TMEM140, PRAMEF19, MED15P1, MED15P7, SRP9P1, RP11-210H10__A.1, RP11-314N13.10, PRDM6, TMEM185A, KNG1, COX6B1P4, AC018865.5, RP11-313J2.1, CTC-428G20.1, RP11-404G16.2, AC073869.2, OR4A46P, RPSAP14,
RP1-172I22.1, TUBB8P8, GAPDHP75, ASPA, RP11-569G9.7, CCT5, UBE2S, GS1-388B5.1, ARRDC5, ANPEP, COX7A2P1, RPL29P3, BPIFA1, CCT6P2, SEC31A, ZDHHC8BP, AC083873.4, AL356289.1, TTPA, NANOGNB, TAF4B, RNF181, RPIA, MTND2P21, PDRG1,
CLEC18A, RP11-229P13.27, ST13P13, BAK1, RP11-863K10.4, CNOT7P1, HNRNPA1P17, RP11-339A7.1, PIERCE2, EXOC3L2, POGK, CTD-2086L14.1, UTP3, RP11-439L8.2, HMGN1P38, RPL34P18, GRK7, ITIH1, GOLGA8S, RPS2P32, ZNF257, HP, KBTBD3, NKIRAS1, C5,
CFL1P2, UBTD2, RECQL4, AC004987.9, XPO6, TBC1D23, UFM1, GOLGA2P9, ZSCAN10, ST13P19, POTEJ, FAM149B1, BLACE, ACTG1P12, SPTY2D1, PALB2, AL161905.1, FAM13C, FGF22, VPS37C, UBE2E1, ANO10, RP11-472B18.1, CHM, CTD-2620I22.2,
CCL15-CCL14, RPL23AP43, MAPK6, C9orf152, EIF4A2P4, VTI1B, SAXO5, EPS15P1, TUBBP9, ARCN1, PIWIL3, CAPN13, RP11-685B14.1, FKRP, EEF1A1P29, RP11-30B1.1, UTP20, OR11K1P, SIAH2, PSMD5, TUBG2, YIPF5, EIF3J, RP13-444K19.1, ABITRAM,
OSCP1, UTP4, CPSF4, FATE1, ZCCHC17, LIN54, BRD7P2, MAML1, PCCB, SIRT3, NUTM2D, RP11-76E16.2, TOX3, ANAPC1, FAM180B, CHCHD2P5, SLC25A17, ASB6, PLEKHM1, BNIP3P37, ZNF391, CTNND2, IPO7, MMS22L, EVPLL,
SF3B5, TMEM88, HCFC1R1, CCNYL1, FEM1B, RP11-20O24.1, C11orf65, SH2D7, CRADD, ZNF681, ZNF625, RAB3GAP2, DNAJB5, AL353662.1, DCX, RP11-114G11.3, CNOT4, RPL21P32, ZNF852, CTD-2666L21.2, DENND5B, AIFM3, HSPA8P5, ESF1, RP11-204C16.4,
LYPLA1, SGTB, PDIA5, POU6F2, AL135787.1, UIMC1, GSTCD, ZBTB6, RABGEF1, FTLP14, WDR20, CDC42EP1, IMPA1, ZIK1P1, CCDC169, OSBPL8, CH17-60O17.11, IGHVII-44-2D, RP1-181J22.1, CTD-2643K12.1, METTL6, DEPDC1B, RPL8P2, MRPL19, UBE2L6
